protein transport to vacuole involved in ubiquitin-dependent protein catabolic process via the multivesicular body sorting pathway
Rattus norvegicus, Gene Ontology annotations

The process of directing proteins towards the vacuole that contributes to protein catabolism via the multivesicular body (MVB) pathway.

Identifier: GO:0043328
Synonyms: protein targeting to vacuole during ubiquitin-dependent protein breakdown via the MVB pathway; protein targeting to vacuole during ubiquitin-dependent protein degradation via the MVB pathway; protein vacuolar targeting during ubiquitin-dependent protein catabolic process via the MVB pathway; protein vacuolar targeting during ubiquitin-dependent protein catabolism via the MVB pathway; protein-vacuolar targeting during ubiquitin-dependent protein breakdown via the MVB pathway; protein-vacuolar targeting during ubiquitin-dependent protein degradation via the MVB pathway
Parent terms: is a intracellular protein transport; is a late endosome to vacuole transport via multivesicular body sorting pathway; is a protein localization to vacuole; is a establishment of protein localization to vacuole; part of ubiquitin-dependent protein catabolic process via the multivesicular body sorting pathway
Aspect: biological process
Evidence codes: IBA biological aspect of ancestor

Genes annotated directly: involved in, IBA (6):
Ptpn23, Snf8, Stam, Vps25, Vps28, Vps36
